# SEMG2

Organism: Homo sapiens
Source: miEAA, miRTarBase mature

microRNAs (2):
- hsa-let-7b-5p
- hsa-miR-1-3p
